Organism: Homo sapiens
Source: miEAA, miRWalk GO mature

microRNAs (15):
- hsa-miR-375-3p
- hsa-miR-33a-5p
- hsa-let-7e-5p
- hsa-miR-877-5p
- hsa-miR-130b-3p
- hsa-miR-16-5p
- hsa-miR-19b-3p
- hsa-miR-374b-5p
- hsa-miR-320a-3p
- hsa-miR-155-5p
- hsa-miR-590-3p
- hsa-let-7b-5p
- hsa-miR-148a-3p
- hsa-miR-615-3p
- hsa-miR-93-5p

microRNA set: GO0043631 rna polyadenylation
